Kahrizi syndrome
Danio rerio, Alliance of Genome Resources disease annotations

A syndrome that is characterized by mental retardation, cataracts, coloboma, kyphosis, and coarse facial features and has material basis in mutation in the SRD5A3 gene.

Identifier: DOID:0050807
Synonyms: intellectual disability-cataract-coloboma-kyphosis syndrome; intellectual disability, Kahrizi type; KHRZ; mental retardation, cataract, coloboma, and kyphosis, autosomal recessive
Parent terms: is a autosomal recessive disease; is a intellectual disability; is a coloboma; is a syndrome; is a kyphosis; is a cataract; is a Facies
Evidence codes: IEA electronic annotation

Associated genes (1):
- srd5a3 (steroid 5 alpha-reductase 3): implicated via orthology, IEA based on SRD5A3 (Hsa)
